Relations of Homo sapiens MYL11 in curated interaction databases, through Pathway Commons

MYL11 interacts with ABTB2 (BioGRID) [PMID 33961781]; AGO2 (BioGRID) [PMID 29955039]; BTF3 (BioGRID) [PMID 33644029]; EZH2 (BioGRID) [PMID 24457600]; GFAP (IntAct) [PMID 32814053]; GRN (IntAct) [PMID 32814053]; HSPB8 (IntAct/BioGRID) [PMID 32707033]; JPH3 (IntAct) [PMID 32814053]; LATS1 (BioGRID) [PMID 33961781]; LIN37 (IntAct) [PMID 17531812]; MECOM (BioGRID) [PMID 33961781]; PEX1 (IntAct) [PMID 32814053]; PPP2CB (BioGRID) [PMID 19156129]; PTPA (BioGRID) [PMID 19156129]; RSPH6A (BioGRID) [PMID 33961781]; SGCG (IntAct/BioGRID) [PMID 23414517]; TLE3 (BioGRID) [PMID 33961781]; TNFSF14 (BioGRID) [PMID 33961781]; TP63 (BioGRID) [PMID 20085233]; TSPAN33 (BioGRID) [PMID 33961781]; UBXN2A (BioGRID) [PMID 26389662]; WFS1 (IntAct) [PMID 32814053].